Organism: Drosophila melanogaster
Source: FlyEnrichr library GO Biological Process 2018
Set type: genes annotated to a Gene Ontology biological process

Genes (45):
- tll (tailless)
- pcs (parcas)
- run (runt)
- dmpd (dampened)
- oc (ocelliless)
- hry (hairy)
- Egfr (Epidermal growth factor receptor)
- sob (sister of odd and bowl)
- fsd (fates-shifted)
- ptc (patched)
- pk (prickle)
- eve (even skipped)
- dpp (decapentaplegic)
- cad (caudal)
- dl (dorsal)
- Scr (Sex combs reduced)
- grk (gurken)
- N (Notch)
- en (engrailed)
- wg (wingless)
- Dfd (Deformed)
- Dad (Daughters against dpp)
- ftz (fushi tarazu)
- Moe (Moesin)
- prd (paired)
- hb (hunchback)
- rump (rumpelstiltskin)
- retn (retained)
- Pka-C1 (Protein kinase, cAMP-dependent, catalytic subunit 1)
- par-1 (par-1)
- lost (lost)
- hh (hedgehog)
- Antp (Antennapedia)
- Ubx (Ultrabithorax)
- tkv (thickveins)
- osk (oskar)
- sax (saxophone)
- odd (odd skipped)
- bcd (bicoid)
- hkb (huckebein)
- lilli (lilliputian)
- abd-A (abdominal A)
- Ptip (PAX transcription activation domain interacting protein)
- inv (invected)
- cni (cornichon)

Gene set: anterior/posterior pattern specification (GO:0009952)
